Organism: Homo sapiens
Source: Enrichr library GO Molecular Function 2026
Set type: genes annotated to a Gene Ontology molecular function
Resource: http://www.geneontology.org/

Genes (11):
- ADPRM (ADP-ribose/CDP-alcohol diphosphatase, manganese dependent)
- CNP (2',3'-cyclic nucleotide 3' phosphodiesterase)
- MPPED1 (metallophosphoesterase domain containing 1)
- MPPED2 (metallophosphoesterase domain containing 2)
- PDE10A (phosphodiesterase 10A)
- PDE11A (phosphodiesterase 11A)
- PDE3A (phosphodiesterase 3A)
- PDE3B (phosphodiesterase 3B)
- PDE4D (phosphodiesterase 4D)
- PDE5A (phosphodiesterase 5A)
- PDE9A (phosphodiesterase 9A)

Gene set: Cyclic-nucleotide Phosphodiesterase Activity (GO:0004112)
